PAK4 (Homo sapiens): relations recorded in curated interaction databases

PAK4 interacts with ABCE1 (IntAct) [PMID 29100370]; ABCF1 (IntAct) [PMID 29100370]; ABL1 (BioGRID) [PMID 26344197]; ACAT1 (IntAct) [PMID 29100370]; ACLY (IntAct) [PMID 29100370]; ACTB (IntAct/BioGRID) [PMID 19778628, 29100370]; AFDN (BioGRID) [PMID 34079125]; AKAP8 (IntAct) [PMID 29100370]; ALDOA (IntAct) [PMID 29100370]; ALYREF (IntAct) [PMID 29100370]; ANP32A (IntAct) [PMID 29100370]; ANP32B (IntAct) [PMID 29100370]; APBB1 (IntAct) [PMID 24284412]; APEX1 (IntAct) [PMID 29100370]; APP (IntAct/BioGRID) [PMID 21832049, 32814053]; ARF6 (BioGRID) [PMID 34079125]; ARHGEF11 (IntAct/BioGRID) [PMID 26186194, 28514442, 32203420, 33961781]; ARHGEF2 (IntAct/BioGRID) [PMID 22653441, 29089450]; ARPC1B (IntAct) [PMID 29100370]; ARPC2 (IntAct) [PMID 29100370]; ARPC3 (IntAct) [PMID 29100370]; BMI1 (IntAct/BioGRID) [PMID 34316702]; BYSL (IntAct) [PMID 29100370]; C11orf52 (BioGRID) [PMID 34079125]; C7orf50 (IntAct) [PMID 29100370].
PAK4 interacts with CARMIL1 (IntAct/BioGRID) [PMID 26186194, 28514442, 33961781]; CAV1 (BioGRID) [PMID 34079125]; CBY1 (IntAct/BioGRID) [PMID 27173435]; CCDC124 (IntAct) [PMID 29100370]; CCDC90B (BioGRID) [PMID 36736316]; CCT2 (IntAct) [PMID 29100370]; CCT3 (IntAct) [PMID 29100370]; CCT5 (IntAct) [PMID 29100370]; CCT7 (IntAct) [PMID 29100370]; CCT8 (IntAct) [PMID 29100370]; CDC42 (IntAct/BioGRID/HPRD) [PMID 9822598, 11756552, 17353931, 20936779, 22653441, 26344197 and 5 more]; CDC5L (IntAct/BioGRID) [PMID 20467437]; CDH1 (BioGRID) [PMID 25468996]; CDK6 (IntAct/BioGRID) [PMID 28514442, 33961781]; CFTR (IntAct) [PMID 36012204]; CHST8 (BioGRID) [PMID 33961781]; CIAO1 (IntAct/BioGRID) [PMID 32707033]; CIAO2B (IntAct/BioGRID) [PMID 32707033]; CKAP5 (IntAct) [PMID 29100370]; CKMT1A (IntAct) [PMID 29100370]; CKMT1B (IntAct) [PMID 29100370]; CNBP (IntAct) [PMID 29100370]; COPB2 (IntAct) [PMID 29100370]; CPOX (IntAct) [PMID 29100370]; CPT1A (IntAct) [PMID 29100370].
PAK4 interacts with CRIP2 (IntAct) [PMID 29100370]; CUL2 (IntAct/BioGRID) [PMID 32707033]; CXADR (BioGRID) [PMID 34079125]; DCTN1 (BioGRID) [PMID 34079125]; DDX1 (IntAct) [PMID 29100370]; DDX20 (IntAct/BioGRID) [PMID 32707033]; DDX3Y (IntAct) [PMID 29100370]; DDX5 (IntAct) [PMID 29100370]; DDX6 (IntAct/BioGRID) [PMID 26186194, 28514442, 33961781]; DECR1 (IntAct) [PMID 29100370]; DEK (IntAct) [PMID 29100370]; DENR (IntAct) [PMID 29100370]; DGCR6L (BioGRID) [PMID 19778628]; DHX9 (IntAct) [PMID 29100370]; DIRAS3 (BioGRID) [PMID 34079125]; DLGAP4 (BioGRID) [PMID 35831314]; DLST (IntAct/BioGRID/HPRD) [PMID 16169070]; DNAJC2 (IntAct) [PMID 29100370]; DNAJC5 (BioGRID) [PMID 33957083]; DNM2 (IntAct) [PMID 29100370]; DNMT1 (IntAct) [PMID 29100370]; DYNC1H1 (IntAct/BioGRID) [PMID 29100370, 35271311]; EBAG9 (BioGRID) [PMID 34079125]; ECPAS (IntAct) [PMID 29100370]; EEF1A2 (IntAct) [PMID 29100370].
PAK4 interacts with EEF2 (IntAct) [PMID 29100370]; EGFR (BioGRID) [PMID 28065597]; EIF1 (IntAct) [PMID 29100370]; EIF1AX (IntAct) [PMID 29100370]; EIF2A (IntAct) [PMID 29100370]; EIF2S1 (IntAct) [PMID 29100370]; EIF2S2 (IntAct) [PMID 29100370]; EIF2S3 (IntAct) [PMID 29100370]; EIF3D (IntAct) [PMID 29100370]; EIF4A1 (IntAct) [PMID 29100370]; EIF5B (IntAct) [PMID 29100370]; ELOB (IntAct/BioGRID) [PMID 32707033]; EML3 (BioGRID) [PMID 33961781]; EML4 (IntAct) [PMID 29100370]; EPHA7 (IntAct/BioGRID) [PMID 35384245]; EPRS1 (IntAct) [PMID 29100370]; ERP44 (IntAct/BioGRID) [PMID 32707033]; EWSR1 (IntAct) [PMID 29100370]; EZR (IntAct/BioGRID) [PMID 29568061, 34079125]; FAM98B (IntAct) [PMID 29100370]; FARSA (IntAct) [PMID 29100370]; FARSB (IntAct) [PMID 29100370]; FAU (IntAct) [PMID 29100370]; FBXO25 (BioGRID) [PMID 23940030]; FEM1B (IntAct/BioGRID) [PMID 32707033].
PAK4 interacts with FEN1 (IntAct) [PMID 29100370]; FGFR2 (HPRD) [PMID 12529371]; FKBP3 (IntAct) [PMID 29100370]; FLOT1 (BioGRID) [PMID 34079125]; FTSJ3 (IntAct) [PMID 29100370]; FUS (IntAct) [PMID 29100370]; G3BP1 (IntAct/BioGRID) [PMID 26777405, 34901782]; G6PD (BioGRID) [PMID 28542136]; GAPDH (IntAct) [PMID 29100370]; GATAD2A (IntAct/HPRD) [PMID 16169070]; GCLC (BioGRID) [PMID 35831314]; GEMIN7 (IntAct) [PMID 29100370]; GGNBP2 (IntAct/BioGRID) [PMID 26186194, 28514442]; GJA1 (BioGRID) [PMID 34079125]; GJD3 (BioGRID) [PMID 34079125]; GLUD1 (IntAct) [PMID 29100370]; GPS1 (IntAct/BioGRID) [PMID 32707033]; GRB2 (HPRD) [PMID 12529371]; GTF2I (IntAct) [PMID 29100370]; GTF3C4 (IntAct) [PMID 29100370]; H1-1 (BioGRID) [PMID 26598620]; H1-10 (IntAct) [PMID 29100370]; H1-4 (IntAct) [PMID 29100370]; H1-5 (IntAct) [PMID 29100370]; H2BC12 (IntAct) [PMID 29100370].
PAK4 interacts with HDLBP (IntAct) [PMID 29100370]; HECW2 (BioGRID) [PMID 24163370]; HLA-A (IntAct) [PMID 34591642]; HMGB1 (IntAct) [PMID 29100370]; HMGB2 (IntAct) [PMID 29100370]; HMGN1 (IntAct) [PMID 29100370]; HMGN2 (IntAct) [PMID 29100370]; HNF4A (BIND) [PMID 14988562]; HNRNPA1 (IntAct) [PMID 29100370]; HNRNPA2B1 (IntAct) [PMID 29100370]; HNRNPA3 (IntAct) [PMID 29100370]; HNRNPC (IntAct) [PMID 29100370]; HNRNPD (IntAct) [PMID 29100370]; HNRNPF (IntAct) [PMID 29100370]; HNRNPK (IntAct) [PMID 29100370]; HNRNPL (IntAct) [PMID 29100370]; HNRNPR (IntAct) [PMID 29100370]; HNRNPU (IntAct) [PMID 29100370]; HNRNPUL1 (IntAct) [PMID 29100370]; HP1BP3 (IntAct) [PMID 29100370]; HSD17B4 (IntAct) [PMID 29100370]; HTATSF1 (IntAct) [PMID 29100370]; HTRA4 (IntAct/BioGRID) [PMID 31470122]; ILF2 (IntAct) [PMID 29100370]; ILF3 (IntAct) [PMID 29100370].
PAK4 interacts with INKA1 (IntAct/BioGRID) [PMID 32296183, 33961781]; INKA2 (BioGRID) [PMID 31081062]; ITGAV (BioGRID/HPRD) [PMID 12356872, 23254288]; ITGB3 (BioGRID) [PMID 23254288]; ITGB5 (BioGRID/HPRD) [PMID 12356872]; KCMF1 (IntAct) [PMID 29100370]; KCTD3 (IntAct/BioGRID) [PMID 27173435]; KIF11 (IntAct) [PMID 29100370]; KIF13B (IntAct/BioGRID) [PMID 27173435]; KLHL42 (IntAct/BioGRID) [PMID 26186194, 28514442]; KRAS (IntAct/BioGRID) [PMID 30194290, 30639242, 34079125]; LAMP1 (IntAct/BioGRID) [PMID 29568061, 34079125]; LAMP3 (BioGRID) [PMID 34079125]; LAMTOR1 (BioGRID) [PMID 34079125]; LATS2 (BioGRID) [PMID 24255178]; LIMK1 (BIND/BioGRID/HPRD) [PMID 11413130, 15660133]; LMAN1 (BioGRID) [PMID 34079125]; LRPPRC (IntAct) [PMID 29100370]; LRRC47 (IntAct) [PMID 29100370]; LRRK1 (IntAct/BioGRID) [PMID 17353931]; LYAR (IntAct) [PMID 29100370]; LYN (BioGRID) [PMID 34079125]; MAP4 (IntAct) [PMID 29100370]; MARCKS (BioGRID) [PMID 34079125]; MCM5 (IntAct) [PMID 29100370].
PAK4 interacts with MCTS1 (IntAct) [PMID 29100370]; MDH2 (IntAct) [PMID 29100370]; MDM2 (BioGRID) [PMID 28542136]; MGMT (IntAct) [PMID 29100370]; MMP2 (BioGRID) [PMID 23254288]; MMS19 (IntAct/BioGRID) [PMID 32707033]; MRTO4 (IntAct) [PMID 29100370]; MSH6 (IntAct) [PMID 29100370]; MTHFD1 (IntAct) [PMID 29100370]; MTUS2 (IntAct/BioGRID) [PMID 28514442]; MVK (IntAct) [PMID 29100370]; MYC (BIND) [PMID 12808131]; NAA20 (BioGRID) [PMID 26344197]; NAA25 (BioGRID) [PMID 26344197]; NAA40 (BioGRID) [PMID 33916271]; NCL (IntAct) [PMID 29100370]; NDUFS1 (IntAct/BioGRID) [PMID 32707033]; NEDD4 (BioGRID) [PMID 35773260]; NEK9 (IntAct/BioGRID) [PMID 32707033, 33961781]; NMT1 (IntAct) [PMID 29100370]; NONO (IntAct) [PMID 29100370]; NPM1 (IntAct) [PMID 29100370]; NRAS (IntAct/BioGRID) [PMID 30194290, 30639242]; NTRK1 (BioGRID) [PMID 25921289]; NUP153 (IntAct) [PMID 29100370].
PAK4 interacts with OCLN (BioGRID) [PMID 34079125]; P4HB (IntAct/BioGRID) [PMID 32707033]; PA2G4 (IntAct) [PMID 29100370]; PABPC1 (IntAct) [PMID 29100370]; PAK5 (IntAct/BioGRID) [PMID 26186194, 28514442, 33961781]; PAK6 (IntAct/BioGRID) [PMID 26186194, 28514442, 32707033, 33961781]; PARD3 (BioGRID) [PMID 34079125]; PARP1 (IntAct) [PMID 29100370]; PCBP2 (IntAct) [PMID 29100370]; PDAP1 (IntAct) [PMID 29100370]; PDS5A (IntAct) [PMID 29100370]; PFKM (IntAct) [PMID 29100370]; PITRM1 (IntAct/BioGRID) [PMID 32707033]; PKHD1 (BioGRID) [PMID 34079125]; PKM (IntAct) [PMID 29100370]; PLEKHA4 (BioGRID) [PMID 31091453]; PMPCA (IntAct/BioGRID) [PMID 32707033]; PMPCB (IntAct/BioGRID) [PMID 32707033]; PNMA2 (IntAct/BioGRID) [PMID 32707033]; PNPT1 (IntAct) [PMID 29100370]; POT1 (IntAct/BioGRID) [PMID 21044950]; POTEE (BioGRID) [PMID 33961781]; PPARG (BioGRID) [PMID 28534509]; PPIB (IntAct) [PMID 29100370]; PPM1A (IntAct/BioGRID) [PMID 27880917].
PAK4 interacts with PPM1B (BioGRID) [PMID 26344197]; PPP6R3 (IntAct/BioGRID) [PMID 32707033]; PRKN (BioGRID) [PMID 35509820]; PRPF19 (IntAct) [PMID 29100370]; PRPSAP1 (IntAct) [PMID 29100370]; PSMA2 (IntAct) [PMID 29100370]; PSMA4 (IntAct) [PMID 29100370]; PSMB1 (IntAct) [PMID 29100370]; PSMC1 (IntAct) [PMID 29100370]; PSMC4 (IntAct) [PMID 29100370]; PSMD12 (IntAct) [PMID 29100370]; PTBP1 (IntAct) [PMID 29100370]; PTPN4 (IntAct/BioGRID) [PMID 27880917]; PTPN7 (IntAct/BioGRID) [PMID 27880917]; PXN (BioGRID) [PMID 26598620]; PYM1 (IntAct) [PMID 29100370]; RAB2A (BioGRID) [PMID 34079125]; RAB35 (BioGRID) [PMID 34079125]; RAB3IP (IntAct/BioGRID) [PMID 27173435]; RAB9A (BioGRID) [PMID 34079125]; RAC1 (BioGRID) [PMID 11756552, 31871319]; RAC2 (BioGRID) [PMID 31871319]; RAC3 (BioGRID) [PMID 31871319]; RACK1 (IntAct) [PMID 29100370]; RAN (BioGRID) [PMID 20805321].
PAK4 interacts with RBBP4 (IntAct) [PMID 29100370]; RBBP7 (IntAct) [PMID 29100370]; RBM25 (BioGRID) [PMID 35271311]; RBM39 (IntAct) [PMID 29100370]; RCC2 (IntAct/BioGRID) [PMID 25074804, 29100370]; RHBDF1 (IntAct) [PMID 29100370]; RHOB (BioGRID) [PMID 31871319, 34079125]; RHOD (BioGRID) [PMID 31871319]; RHOF (BioGRID) [PMID 31871319]; RHOG (BioGRID) [PMID 31871319]; RHOJ (BioGRID) [PMID 31871319]; RHOQ (BioGRID) [PMID 31871319]; RHOU (BioGRID) [PMID 26598620]; RHOV (BioGRID) [PMID 26598620, 31871319]; RPA1 (IntAct) [PMID 29100370]; RPL10 (IntAct) [PMID 29100370]; RPL10A (IntAct) [PMID 29100370]; RPL12 (IntAct) [PMID 29100370]; RPL13 (IntAct) [PMID 29100370]; RPL13A (IntAct) [PMID 29100370]; RPL14 (IntAct) [PMID 29100370]; RPL15 (IntAct) [PMID 29100370]; RPL17 (IntAct) [PMID 29100370]; RPL18 (IntAct) [PMID 29100370]; RPL18A (IntAct) [PMID 29100370].
PAK4 interacts with RPL19 (IntAct) [PMID 29100370]; RPL21 (IntAct) [PMID 29100370]; RPL22 (IntAct) [PMID 29100370]; RPL23 (IntAct) [PMID 29100370]; RPL23A (IntAct) [PMID 29100370]; RPL24 (IntAct) [PMID 29100370]; RPL27 (IntAct) [PMID 29100370]; RPL27A (IntAct) [PMID 29100370]; RPL28 (IntAct) [PMID 29100370]; RPL29 (IntAct) [PMID 29100370]; RPL3 (IntAct) [PMID 29100370]; RPL30 (IntAct) [PMID 29100370]; RPL31 (IntAct) [PMID 29100370]; RPL32 (IntAct) [PMID 29100370]; RPL34 (IntAct) [PMID 29100370]; RPL35 (IntAct) [PMID 29100370]; RPL35A (IntAct) [PMID 29100370]; RPL36 (IntAct) [PMID 29100370]; RPL36AL (IntAct) [PMID 29100370]; RPL37A (IntAct) [PMID 29100370]; RPL38 (IntAct) [PMID 29100370]; RPL4 (IntAct) [PMID 29100370]; RPL5 (IntAct) [PMID 29100370]; RPL6 (IntAct) [PMID 29100370]; RPL7 (IntAct) [PMID 29100370].
PAK4 interacts with RPL7A (IntAct) [PMID 29100370]; RPL8 (IntAct) [PMID 29100370]; RPL9 (IntAct) [PMID 29100370]; RPL9P7 (IntAct) [PMID 29100370]; RPL9P8 (IntAct) [PMID 29100370]; RPLP0 (IntAct) [PMID 29100370]; RPLP2 (IntAct) [PMID 29100370]; RPS10 (IntAct) [PMID 29100370]; RPS11 (IntAct) [PMID 29100370]; RPS12 (IntAct) [PMID 29100370]; RPS13 (IntAct) [PMID 29100370]; RPS14 (IntAct) [PMID 29100370]; RPS15 (IntAct) [PMID 29100370]; RPS15A (IntAct) [PMID 29100370]; RPS16 (IntAct) [PMID 29100370]; RPS17 (IntAct) [PMID 29100370]; RPS18 (IntAct) [PMID 29100370]; RPS19 (IntAct) [PMID 29100370]; RPS2 (IntAct) [PMID 29100370]; RPS20 (IntAct) [PMID 29100370]; RPS21 (IntAct) [PMID 29100370]; RPS23 (IntAct) [PMID 29100370]; RPS25 (IntAct) [PMID 29100370]; RPS26 (IntAct) [PMID 29100370]; RPS27A (IntAct) [PMID 29100370].
PAK4 interacts with RPS28 (IntAct) [PMID 29100370]; RPS3 (IntAct) [PMID 29100370]; RPS3A (IntAct) [PMID 29100370]; RPS4X (IntAct) [PMID 29100370]; RPS5 (IntAct) [PMID 29100370]; RPS6 (IntAct) [PMID 29100370]; RPS6KA2 (BioGRID) [PMID 31678930]; RPS7 (IntAct) [PMID 29100370]; RPS8 (IntAct) [PMID 29100370]; RPS9 (IntAct) [PMID 29100370]; RTRAF (IntAct) [PMID 29100370]; RUVBL1 (IntAct) [PMID 29100370]; RUVBL2 (IntAct) [PMID 29100370]; SBDS (IntAct) [PMID 29100370]; SERBP1 (IntAct) [PMID 29100370]; SET (IntAct) [PMID 29100370]; SF3B1 (IntAct) [PMID 29100370]; SF3B2 (IntAct) [PMID 29100370]; SF3B3 (IntAct) [PMID 29100370]; SF3B6 (IntAct) [PMID 29100370]; SFN (IntAct/BioGRID) [PMID 15778465, 36931259]; SFPQ (IntAct) [PMID 29100370]; SH3RF2 (BioGRID) [PMID 24130170]; SHMT2 (IntAct) [PMID 29100370]; SLC4A1AP (IntAct) [PMID 29100370].
PAK4 interacts with SMARCC2 (IntAct) [PMID 29100370]; SMC4 (IntAct) [PMID 29100370]; SNCA (IntAct) [PMID 32814053]; SND1 (IntAct) [PMID 29100370]; SNRPA (IntAct) [PMID 29100370]; SNRPB2 (IntAct) [PMID 29100370]; SNRPD1 (IntAct) [PMID 29100370]; SNRPD2 (IntAct) [PMID 29100370]; SNRPE (IntAct) [PMID 29100370]; SNRPGP15 (IntAct) [PMID 29100370]; SNRPN (IntAct) [PMID 29100370]; SNW1 (IntAct/BioGRID) [PMID 20467437]; SPIN1 (IntAct) [PMID 29100370]; SPTAN1 (IntAct) [PMID 29100370]; SQSTM1 (BioGRID) [PMID 34079125]; SRP9 (IntAct) [PMID 29100370]; SRPK1 (IntAct/BioGRID) [PMID 23602568]; SRPK2 (IntAct/BioGRID) [PMID 23602568]; SRSF1 (IntAct) [PMID 29100370]; SRSF2 (IntAct) [PMID 29100370]; SRSF3 (IntAct) [PMID 29100370]; SRSF5 (IntAct) [PMID 29100370]; SSH1 (BIND) [PMID 15660133]; SSRP1 (IntAct) [PMID 29100370]; STAU1 (BioGRID) [PMID 36232890].
PAK4 interacts with STIP1 (IntAct) [PMID 29100370]; STK38 (IntAct) [PMID 29100370]; STX6 (BioGRID) [PMID 34079125]; STX7 (BioGRID) [PMID 34079125]; STYX (IntAct/BioGRID) [PMID 27880917]; SUB1 (IntAct/BioGRID) [PMID 29100370, 35271311]; SUPT16H (IntAct) [PMID 29100370]; SUPT5H (BioGRID) [PMID 26186194]; SYCP2 (IntAct) [PMID 29100370]; SYNCRIP (IntAct) [PMID 29100370]; TAF1 (BIND) [PMID 12808131]; TBRG4 (IntAct) [PMID 29100370]; TCP1 (IntAct) [PMID 29100370]; TERF1 (IntAct/BioGRID) [PMID 21044950]; THOC1 (BioGRID) [PMID 33961781]; TIPARP (BioGRID) [PMID 35439318]; TJP2 (BioGRID) [PMID 34079125]; TMA7 (IntAct) [PMID 29100370]; TMEM17 (IntAct/BioGRID) [PMID 26638075]; TMPRSS11A (IntAct/BioGRID) [PMID 26186194, 28514442, 33961781]; TOP1 (IntAct) [PMID 29100370]; TP53 (BioGRID) [PMID 28542136]; TPP2 (IntAct) [PMID 29100370]; TRIM25 (IntAct) [PMID 29100370]; TRIM28 (IntAct) [PMID 29100370].
PAK4 interacts with TRIM33 (IntAct) [PMID 29100370]; TRIM36 (BioGRID) [PMID 34079125]; TRIM67 (BioGRID) [PMID 36215168]; TRIR (IntAct) [PMID 29100370]; TUFM (IntAct) [PMID 29100370]; U2AF2 (IntAct) [PMID 29100370]; UBE2O (BioGRID) [PMID 36273042]; UBTF (IntAct) [PMID 29100370]; USP9X (IntAct/BioGRID) [PMID 32707033]; VCL (BioGRID) [PMID 26598620]; VIM (BioGRID) [PMID 34079125]; VRK1 (IntAct) [PMID 29100370]; WASL (IntAct) [PMID 29100370]; WDR11 (IntAct) [PMID 29100370]; WDR20 (BioGRID) [PMID 33961781]; XPO1 (BioGRID) [PMID 26673895]; XRCC5 (IntAct) [PMID 29100370]; XRCC6 (IntAct) [PMID 29100370]; YARS1 (IntAct) [PMID 29100370]; YBX1 (IntAct) [PMID 29100370]; YBX2 (IntAct) [PMID 29100370]; YWHAB (IntAct/BioGRID) [PMID 17353931, 24255178, 28514442, 29100370, 32707033, 33961781 and 2 more]; YWHAE (IntAct/BioGRID) [PMID 17979178, 29100370, 32707033, 35271311, 36931259]; YWHAG (IntAct/BioGRID/HPRD) [PMID 15324660, 17353931, 28514442, 29100370, 32707033, 33961781 and 2 more]; YWHAH (IntAct/BioGRID) [PMID 17979178, 28514442, 32707033, 33961781, 35271311, 36931259].
PAK4 interacts with YWHAQ (IntAct/BioGRID) [PMID 15161933, 17353931, 28514442, 32707033, 33961781, 35271311 and 1 more]; YWHAZ (IntAct/BioGRID/HPRD) [PMID 15161933, 15324660, 17353931, 28514442, 29100370, 32707033 and 3 more]; ZC3H15 (IntAct) [PMID 29100370]; ZFPL1 (BioGRID) [PMID 34079125]; ZNF207 (IntAct) [PMID 29100370]; ZRANB1 (BioGRID) [PMID 35944360].